microRNA set: mir-3552
Organism: Mus musculus
Source: miEAA, miRBase Family precursor

microRNAs (1):
mmu-mir-3552
